channel activity
Homo sapiens, Harmonizome dataset GO Molecular Function Annotations 2015

Catalysis of energy-independent facilitated diffusion, mediated by passage of a solute through a transmembrane aqueous pore or channel. Stereospecificity is not exhibited but this transport may be specific for a particular molecular species or class of molecules. (Gene Ontology, GO_0015267)

Link: http://amigo.geneontology.org/amigo/term/GO:0015267
Set type: molecular function

Genes (416):
ABCC9, ANO1, ANO10, ANO2, ANO3, ANO4, ANO5, ANO6, ANO7, ANO8, ANO9, ANXA6, AOC1, AOC3, APOL1, AQP1, AQP10, AQP2, AQP3, AQP4, AQP5, AQP6, AQP7, AQP8, AQP9,
ASIC1, ASIC2, ASIC3, ASIC4, ASIC5, BAX, BCL2, BEST1, BEST2, BEST3, BEST4, BSND, CACFD1, CACNA1A, CACNA1B, CACNA1C, CACNA1D, CACNA1E, CACNA1F, CACNA1G, CACNA1H, CACNA1I, CACNA1S, CACNA2D1, CACNA2D2,
CACNA2D3, CACNA2D4, CACNB1, CACNB2, CACNB3, CACNB4, CACNG1, CACNG2, CACNG3, CACNG4, CACNG5, CACNG6, CACNG7, CACNG8, CALHM1, CALHM2, CALHM3, CALHM4, CALHM5, CALHM6, CATSPER1, CATSPER2, CATSPER3, CATSPER4, CCT8L2,
CFTR, CHRFAM7A, CHRNA1, CHRNA10, CHRNA2, CHRNA3, CHRNA4, CHRNA5, CHRNA6, CHRNA9, CHRNB1, CHRNB2, CHRNB3, CHRNB4, CHRND, CHRNE, CHRNG, CLCA1, CLCA2, CLCA4, CLCC1, CLCN1, CLCN2, CLCN3, CLCN4,
CLCN5, CLCN6, CLCN7, CLCNKA, CLCNKB, CLIC1, CLIC2, CLIC3, CLIC4, CLIC5, CLIC6, CNGA1, CNGA2, CNGA3, CNGA4, CNGB1, CNGB3, CUL5, CYBB, DENND5A, DENND5B, FKBP1B, FXYD1, FXYD2, FXYD3,
FXYD4, FXYD5, FXYD7, GABRA1, GABRA2, GABRA3, GABRA4, GABRA5, GABRA6, GABRB1, GABRB2, GABRB3, GABRD, GABRE, GABRG1, GABRG2, GABRG3, GABRP, GABRQ, GABRR1, GABRR2, GABRR3, GAR1, GAS6, GJA1,
GJA10, GJA3, GJA5, GJA8, GJB2, GJB3, GJC1, GJC2, GJD2, GJD3, GLRA1, GLRA2, GLRA3, GLRA4, GLRB, GPM6A, GRIA1, GRIA2, GRIA3, GRIA4, GRID1, GRID2, GRIK1, GRIK2, GRIK3,
GRIK4, GRIK5, GRIN1, GRIN2A, GRIN2B, GRIN2C, GRIN2D, GRIN3A, GRIN3B, GRM7, HCN1, HCN2, HCN3, HCN4, HPN, HTR3A, HTR3B, HTR3C, HTR3D, HTR3E, HVCN1, IL1RAPL1, ITGAV, ITPR1, ITPR2,
ITPR3, JPH2, JPH3, KCNA1, KCNA10, KCNA2, KCNA3, KCNA4, KCNA5, KCNA6, KCNA7, KCNAB1, KCNAB2, KCNAB3, KCNB1, KCNB2, KCNC1, KCNC2, KCNC3, KCNC4, KCND1, KCND2, KCND3, KCNE1, KCNE2,
KCNE3, KCNE4, KCNE5, KCNF1, KCNG1, KCNG2, KCNG3, KCNG4, KCNH1, KCNH2, KCNH3, KCNH4, KCNH5, KCNH6, KCNH7, KCNH8, KCNIP1, KCNIP2, KCNIP3, KCNIP4, KCNJ1, KCNJ10, KCNJ11, KCNJ12, KCNJ13,
KCNJ14, KCNJ15, KCNJ16, KCNJ2, KCNJ3, KCNJ4, KCNJ5, KCNJ6, KCNJ8, KCNJ9, KCNK1, KCNK10, KCNK12, KCNK13, KCNK15, KCNK16, KCNK17, KCNK18, KCNK2, KCNK3, KCNK4, KCNK5, KCNK6, KCNK7, KCNK9,
KCNMA1, KCNMB1, KCNMB2, KCNMB3, KCNMB4, KCNN1, KCNN2, KCNN3, KCNN4, KCNQ1, KCNQ2, KCNQ3, KCNQ4, KCNQ5, KCNS1, KCNS2, KCNS3, KCNT1, KCNT2, KCNU1, KCNV1, KCNV2, LOXHD1, LRRC8A, MAL,
MCL1, MCOLN1, MCU, MCUB, MIP, MS4A12, MTMR6, NALCN, NCS1, NMUR2, NOX1, NOX5, OPRM1, ORAI1, P2RX1, P2RX2, P2RX3, P2RX4, P2RX5, P2RX6, P2RX7, PANX1, PANX2, PANX3, PDE2A,
PDPN, PIEZO1, PIEZO2, PKD1, PKD1L1, PKD1L3, PKD2, PKD2L1, PKD2L2, PKDREJ, PRF1, PSEN1, PTK2B, RASA3, REST, RYR1, RYR2, RYR3, SCN10A, SCN11A, SCN1A, SCN1B, SCN2A, SCN2B, SCN3A,
SCN3B, SCN4A, SCN4B, SCN5A, SCN7A, SCN8A, SCN9A, SCNN1A, SCNN1B, SCNN1D, SCNN1G, SHROOM2, SLC14A1, SLC17A3, SLC1A4, SLC24A2, SLC26A6, SLC26A7, SLC26A8, SLC26A9, SLC4A11, STEAP1, STIM2, TIMM22, TMC1,
TMC2, TMEM266, TMEM37, TMEM38A, TMEM38B, TMEM63C, TOMM40, TOMM40L, TPCN1, TPCN2, TPTE, TPTE2, TRPA1, TRPC1, TRPC3, TRPC4, TRPC5, TRPC6, TRPC7, TRPM1, TRPM2, TRPM3, TRPM4, TRPM5, TRPM6,
TRPM7, TRPM8, TRPV1, TRPV2, TRPV3, TRPV4, TRPV5, TRPV6, TTYH1, TTYH2, TTYH3, VDAC1, VDAC2, VDAC3, ZACN, ZP3
